Organism: Homo sapiens
Source: Enrichr library Orphanet Augmented 2021
Set type: genes associated with a disease
Resource: http://www.orphadata.org/

Genes (101):
ABCE1, ACTL6A, AIMP1, ALG5, BNIP1, BRIX1, C1QBP, CCT4, CCT5, CCT8, CDC23, CHAC2, CHCHD3, CLNS1A, COX10, CPSF3, DARS2, DDX47, DRG1, EIF2A, EIF2S1, EIF3E, EIF3I, EIF3M, EPRS1,
FARSB, FASTKD3, FH, GNL3, GPN1, GTPBP4, IARS1, ILF2, INTS13, INTS14, KARS1, MAIP1, MAK16, MIX23, MMADHC, MRPL1, MRPL11, MRPL13, MRPL15, MRPL19, MRPL3, MRPL39, MRPL45, MRPL47, MRPL58,
MRPL9, MRPS27, MRPS35, MRPS9, MTCH2, NANP, NDC1, NIFK, NIP7, NOC3L, NOL11, NPM1, NUDCD1, NUP37, OSTC, PAK1IP1, PEX3, POLR1E, POLR1F, PPIL1, PSMA5, PSMC2, PSMD14, PSMG1, PWP1,
RAN, RARS1, RIOK2, RPF1, RPF2, RPP40, SAAL1, SNRPE, SRP72, SRPRB, TARS1, TFB2M, TIMM23, TIMM9, TMA16, TRIAP1, TRMT10A, TRMT10C, TSR1, TTC27, WARS2, WDR43, WDR77, YARS2, YEATS4,
ZW10

Gene set: WARS2-related combined oxidative phosphorylation defect ORPHA:572798
